# L-cysteine biosynthetic process

Organism: Xenopus tropicalis
Source: Gene Ontology annotations
Aspect: biological process
Evidence codes: IBA biological aspect of ancestor; IEA electronic annotation

The chemical reactions and pathways resulting in the formation of L-cysteine, 2-amino-3-mercaptopropanoic acid.

Genes annotated directly (2):
- cbs (cystathionine-beta-synthase): acts upstream of or within, IEA
- cth (cystathionine gamma-lyase): acts upstream of or within, IEA | involved in, IBA

Identifier: GO:0019344
Synonyms: cysteine anabolism; cysteine biosynthesis; cysteine formation; cysteine synthesis
Parent terms: is a sulfur amino acid biosynthetic process; is a serine family amino acid biosynthetic process; is a proteinogenic amino acid biosynthetic process
